Relations of Homo sapiens DNAJA1 in curated interaction databases, through Pathway Commons

DNAJA1 interacts with AAR2 (BioGRID) [PMID 28515276]; AATK (IntAct/BioGRID) [PMID 25852190]; ACADM (BioGRID) [PMID 26344197]; ACTC1 (BioGRID) [PMID 30890647]; ACTR1A (BioGRID) [PMID 35831314]; ADRM1 (BioGRID) [PMID 35831314]; AGO3 (IntAct/BioGRID) [PMID 19167051]; AGO4 (IntAct/BioGRID) [PMID 19167051]; AHCY (IntAct) [PMID 28877994]; AHCYL1 (BioGRID) [PMID 35831314]; AHSA1 (BioGRID) [PMID 22504172, 26344197]; AICDA (IntAct) [PMID 22085931]; AIFM1 (IntAct/BioGRID) [PMID 29568061]; AIMP1 (BioGRID) [PMID 22863883]; AIMP2 (BioGRID) [PMID 35546148]; AKAP1 (BioGRID) [PMID 32877691, 34079125]; AKTIP (BioGRID) [PMID 27512140]; AMPD2 (BioGRID) [PMID 35831314]; ANKHD1 (BioGRID) [PMID 35831314]; ANKRD55 (BioGRID) [PMID 31620119]; APP (IntAct/BioGRID) [PMID 30664241, 35373908]; AR (BioGRID) [PMID 35785414]; ARAF (IntAct/BioGRID) [PMID 25852190, 29777862]; ARL4D (IntAct/BioGRID/HPRD) [PMID 16169070]; ASB5 (BioGRID) [PMID 24337577].
DNAJA1 interacts with ASXL1 (BioGRID) [PMID 36180891]; ASXL2 (BioGRID) [PMID 36180891]; ASXL3 (BioGRID) [PMID 36180891]; ATG16L1 (BioGRID) [PMID 30196744]; ATP1A1 (BioGRID) [PMID 35681168]; ATXN3 (BioGRID) [PMID 29111377, 30455355]; AXL (IntAct/BioGRID) [PMID 31980649]; BAG2 (BioGRID) [PMID 33957083]; BAG5 (BioGRID) [PMID 33957083]; BAP1 (BioGRID) [PMID 34591877, 35446349]; BCAR1 (IntAct) [PMID 28007913]; BCS1L (IntAct/BioGRID) [PMID 21900206]; BIRC3 (BioGRID) [PMID 30948266]; BMI1 (IntAct) [PMID 34316702]; BMP4 (BioGRID) [PMID 27684187]; BRAF (BioGRID) [PMID 27034005]; BRCA1 (BioGRID) [PMID 22990118, 25184681, 26831064]; BRD1 (BioGRID) [PMID 31753913]; BRD4 (BioGRID) [PMID 32416067]; BRD7 (BioGRID) [PMID 30940648]; BTF3 (BioGRID) [PMID 33644029]; BZW1 (BioGRID) [PMID 35831314]; C9orf78 (BioGRID) [PMID 35241646]; CAD (BioGRID) [PMID 26344197]; CANX (BioGRID) [PMID 26344197].
DNAJA1 interacts with CAPZB (BioGRID) [PMID 35271311]; CAV2 (IntAct/BioGRID) [PMID 21900206]; CAVIN1 (BioGRID) [PMID 35831314]; CCND1 (BioGRID) [PMID 21654808]; CCND2 (BioGRID) [PMID 27371349]; CCNF (BioGRID) [PMID 33729478, 36114006]; CCNJL (BioGRID) [PMID 26186194]; CCT2 (BioGRID) [PMID 26344197]; CCT3 (BioGRID) [PMID 26344197]; CCT6A (BioGRID) [PMID 26344197]; CCT6B (BioGRID) [PMID 26344197]; CD58 (IntAct/BioGRID/HPRD) [PMID 16169070]; CDC16 (BioGRID) [PMID 21988832]; CDC34 (BioGRID) [PMID 29564676]; CDC5L (IntAct/BioGRID) [PMID 20467437]; CDC73 (BioGRID) [PMID 27462432]; CDK5RAP2 (BioGRID) [PMID 29162697]; CEP44 (IntAct/BioGRID) [PMID 26638075]; CFTR (IntAct/BioGRID/HPRD) [PMID 10075921, 11146634, 17110338, 26618866, 29924966, 31324722 and 1 more]; CHD4 (BioGRID) [PMID 35831314]; CHMP4C (BioGRID) [PMID 31586073]; CIC (BioGRID) [PMID 29844126]; CIP2A (BioGRID) [PMID 33957083]; CIT (BioGRID) [PMID 31586073]; CLGN (BioGRID) [PMID 26344197].
DNAJA1 interacts with CLPP (BioGRID) [PMID 32628020]; CLTA (BioGRID) [PMID 33957083]; CLTC (BioGRID) [PMID 33957083]; CLUAP1 (BioGRID) [PMID 29615496]; CNOT2 (BioGRID) [PMID 29395067]; COLEC10 (HPRD) [PMID 16236267]; COPS2 (BioGRID) [PMID 35831314]; COPS3 (BioGRID) [PMID 35831314]; COPS5 (IntAct/BioGRID) [PMID 21145461]; CRBN (BioGRID) [PMID 33972400]; CRY1 (IntAct/BioGRID) [PMID 23133559, 25756610]; CSAG1 (IntAct) [PMID 32761762]; CSAG2 (IntAct) [PMID 32761762]; CSAG3 (IntAct) [PMID 32761762]; CSE1L (BioGRID) [PMID 35831314]; CSK (IntAct/BioGRID) [PMID 31980649]; CSNK1A1 (BioGRID) [PMID 29593330]; CTCF (BioGRID) [PMID 35831314]; CTTN (IntAct) [PMID 28877994]; CUL1 (IntAct/BioGRID) [PMID 21145461]; CUL2 (IntAct/BioGRID) [PMID 21145461]; CUL3 (IntAct/BioGRID) [PMID 21145461, 35563538]; CUL4B (IntAct/BioGRID) [PMID 21145461]; CUL5 (IntAct/BioGRID) [PMID 21145461]; CUL7 (BioGRID) [PMID 31343991].
DNAJA1 interacts with CYLD (BioGRID) [PMID 27591049]; DCXR (BioGRID) [PMID 33957083]; DDB1 (BioGRID) [PMID 35831314]; DDRGK1 (BioGRID) [PMID 32807901]; DET1 (BioGRID) [PMID 37689310]; DISC1 (IntAct/BioGRID) [PMID 29961565]; DLD (IntAct/BioGRID) [PMID 29128334]; DNAJA2 (BioGRID) [PMID 33957083, 33961781, 35271311, 35831314]; DNAJA4 (IntAct/BioGRID) [PMID 25036637, 33957083, 33961781]; DNAJB1 (BioGRID) [PMID 33957083]; DNAJB12 (BioGRID) [PMID 33957083]; DNAJB3 (BioGRID) [PMID 33957083]; DNAJC7 (BioGRID) [PMID 33957083]; DNM1L (IntAct/BioGRID) [PMID 29128334]; DPP4 (BioGRID) [PMID 34709727]; DSCR9 (IntAct) [PMID 35914814]; DYNC1I2 (BioGRID) [PMID 28718761, 35831314]; DYNLT1 (BioGRID) [PMID 35271311]; EBAG9 (BioGRID) [PMID 34079125]; EDRF1 (BioGRID) [PMID 33957083]; EEF1AKMT3 (BioGRID) [PMID 23349634]; EEF1B2 (BioGRID) [PMID 22863883]; EEF1E1 (BioGRID) [PMID 22863883]; EEF1G (BioGRID) [PMID 35831314]; EFTUD2 (BioGRID) [PMID 28515276].
DNAJA1 interacts with EGFR (IntAct/BioGRID) [PMID 15657067, 23956138, 24797263]; EGLN3 (BioGRID) [PMID 26972000]; EID1 (BioGRID) [PMID 26631746]; EIF2A (BioGRID) [PMID 33961781]; EIF2S3 (BioGRID) [PMID 22863883]; EIF3H (BioGRID) [PMID 32269044]; ELK1 (IntAct/BioGRID) [PMID 31980649]; EML4 (BioGRID) [PMID 35831314]; ENDOG (IntAct/BioGRID) [PMID 26186194, 28514442, 33957083, 33961781, 35271311]; ENTR1 (BioGRID) [PMID 29395067]; ERBB2 (IntAct/BioGRID) [PMID 24189400, 35384245]; ERBB3 (IntAct/BioGRID) [PMID 24189400]; ERCC8 (BioGRID) [PMID 29531219]; ERG (BioGRID) [PMID 19940115]; ESR1 (IntAct) [PMID 25604459]; ESRRB (BioGRID) [PMID 24189400]; EXOC4 (BioGRID) [PMID 33957083]; EZH2 (BioGRID) [PMID 36517590]; FAF1 (BioGRID) [PMID 26344197]; FAF2 (IntAct) [PMID 22119785]; FAR1 (BioGRID) [PMID 33957083]; FASTKD3 (IntAct) [PMID 20869947]; FBXO25 (BioGRID) [PMID 20473970]; FBXO42 (BioGRID) [PMID 36129980]; FBXO6 (BioGRID) [PMID 22268729].
DNAJA1 interacts with FBXO7 (BioGRID) [PMID 27503909]; FBXW7 (BioGRID) [PMID 33658012]; FGF11 (BioGRID) [PMID 28027390]; FGFR1 (IntAct/BioGRID) [PMID 35384245]; FKBP8 (BioGRID) [PMID 33957083]; FLII (BioGRID) [PMID 35831314]; FLT4 (IntAct/BioGRID) [PMID 35384245]; FNBP1 (BioGRID) [PMID 35831314]; FNDC3A (BioGRID) [PMID 32963011]; FOLR1 (BioGRID) [PMID 34185411]; FOXA1 (BioGRID) [PMID 27926873]; FRMD5 (IntAct/BioGRID) [PMID 24366813]; FZR1 (IntAct/BioGRID/HPRD) [PMID 16169070, 33306668]; G3BP1 (BioGRID) [PMID 26777405]; GABARAP (IntAct) [PMID 20562859]; GABARAPL2 (IntAct) [PMID 20562859]; GABRA1 (BioGRID) [PMID 36030824]; GARRE1 (BioGRID) [PMID 29395067]; GATA4 (BioGRID) [PMID 35182466]; GET3 (BioGRID) [PMID 35831314]; GLE1 (BioGRID) [PMID 29395067]; GLIS3 (BioGRID) [PMID 26147758]; GOLGA3 (BioGRID) [PMID 35831314]; GOLGA4 (BioGRID) [PMID 33961781, 35831314]; GPR37 (BioGRID/HPRD) [PMID 12150907].
DNAJA1 interacts with GPS1 (BioGRID) [PMID 35831314]; GRWD1 (BioGRID) [PMID 29991511]; GSPT1 (BioGRID) [PMID 35831314]; GSTK1 (IntAct) [PMID 17353931]; H2AC4 (BioGRID) [PMID 27248496]; H2AC8 (BioGRID) [PMID 27248496]; H2BC3 (BioGRID) [PMID 27248496]; H3-3A (BioGRID) [PMID 35831314]; H3-3B (BioGRID) [PMID 35831314]; H4C1 (BioGRID) [PMID 27248496, 30804502]; H4C11 (BioGRID) [PMID 27248496, 30804502]; H4C12 (BioGRID) [PMID 27248496, 30804502]; H4C13 (BioGRID) [PMID 27248496, 30804502]; H4C14 (BioGRID) [PMID 27248496, 30804502]; H4C15 (BioGRID) [PMID 27248496, 30804502]; H4C16 (BioGRID) [PMID 27248496, 30804502]; H4C2 (BioGRID) [PMID 27248496, 30804502]; H4C3 (BioGRID) [PMID 27248496, 30804502]; H4C4 (BioGRID) [PMID 27248496, 30804502]; H4C5 (BioGRID) [PMID 27248496, 30804502]; H4C6 (BioGRID) [PMID 27248496, 30804502]; H4C8 (BioGRID) [PMID 27248496, 30804502]; H4C9 (BioGRID) [PMID 27248496, 30804502]; HADHB (BioGRID) [PMID 35831314]; HAPSTR1 (BioGRID) [PMID 35776542].
DNAJA1 interacts with HAX1 (BioGRID) [PMID 32877691]; HBA1 (BioGRID) [PMID 33961781]; HBA2 (BioGRID) [PMID 33961781]; HBB (BioGRID) [PMID 33961781]; HDAC1 (BioGRID) [PMID 35831314]; HDAC10 (IntAct/BioGRID) [PMID 23752268]; HDAC11 (IntAct/BioGRID) [PMID 23752268]; HDAC2 (IntAct/BioGRID) [PMID 23752268, 35831314]; HDAC5 (BioGRID) [PMID 21081666]; HDAC6 (IntAct/BioGRID) [PMID 23703321, 23752268, 26496610, 30009671]; HDGF (BioGRID) [PMID 21907836]; HERC2 (IntAct/BioGRID) [PMID 26186194, 28514442, 33961781]; HEXIM1 (BioGRID) [PMID 29845934]; HIF1A (BioGRID) [PMID 27320910]; HIF1AN (BioGRID) [PMID 26972000]; HIVEP1 (BioGRID) [PMID 21988832]; HKDC1 (BioGRID) [PMID 33961781]; HLA-B (IntAct) [PMID 17353931]; HMGCL (IntAct/BioGRID) [PMID 21900206]; HNRNPC (BioGRID) [PMID 35831314]; HPSE (IntAct/BioGRID) [PMID 30833792]; HS2ST1 (BioGRID) [PMID 35271311]; HSP90AA1 (IntAct/BioGRID) [PMID 21360678]; HSPA1A (BioGRID/HPRD) [PMID 12150907, 21231916, 32687490, 33957083, 35271311]; HSPA1B (BioGRID/HPRD) [PMID 12150907, 21231916, 32687490, 33957083, 35271311].
DNAJA1 interacts with HSPA1L (BioGRID) [PMID 33957083, 35271311]; HSPA2 (BioGRID) [PMID 33957083]; HSPA4 (BioGRID) [PMID 26344197]; HSPA4L (BioGRID) [PMID 26344197]; HSPA5 (BioGRID) [PMID 26344197, 35271311]; HSPA6 (BioGRID) [PMID 21231916]; HSPA7 (BioGRID) [PMID 21231916, 32687490, 33957083, 35271311]; HSPA8 (BioGRID/HPRD) [PMID 10075921, 25036637, 25864199, 26344197, 27684187, 32687490 and 1 more]; HSPA9 (BioGRID) [PMID 22939629, 26344197]; HSPBP1 (BioGRID) [PMID 33957083]; HSPH1 (BioGRID) [PMID 26344197, 35271311]; HTRA3 (IntAct) [PMID 29477555]; HTT (IntAct/BioGRID) [PMID 12417652, 25959826, 32814053]; HUNK (IntAct) [PMID 35914814]; HUWE1 (BioGRID) [PMID 25147182]; HYOU1 (BioGRID) [PMID 26344197]; IFT122 (BioGRID) [PMID 33961781]; IGF1R (IntAct/BioGRID) [PMID 35384245]; ILK (IntAct/BioGRID) [PMID 25852190]; INSR (IntAct/BioGRID) [PMID 35384245]; IQCB1 (IntAct/BioGRID) [PMID 21565611]; IQGAP1 (BioGRID) [PMID 22863883, 35831314]; IRAK1 (IntAct/BioGRID) [PMID 25852190, 32707033]; ITFG1 (BioGRID) [PMID 25437307]; JMJD6 (BioGRID) [PMID 33684176].
DNAJA1 interacts with KAT6A (BioGRID) [PMID 36180891]; KATNIP (IntAct) [PMID 26714646]; KCNH2 (BioGRID) [PMID 17569659]; KCNK3 (IntAct) [PMID 36012204]; KCNQ4 (BioGRID) [PMID 23431407]; KDF1 (BioGRID) [PMID 32239614]; KDM1A (BioGRID) [PMID 35831314]; KDM6B (BioGRID) [PMID 30224337]; KIAA1549 (BioGRID) [PMID 27034005]; KLF16 (IntAct/BioGRID) [PMID 35140242]; KPNA4 (BioGRID) [PMID 26344197]; KPNA5 (IntAct) [PMID 25158218]; LAMTOR1 (BioGRID) [PMID 34079125]; LARP7 (BioGRID) [PMID 33957083]; LCK (IntAct/BioGRID) [PMID 31980649]; LDHB (BioGRID) [PMID 26344197]; LGALS9 (BioGRID) [PMID 31995728]; LIMK2 (IntAct/BioGRID) [PMID 25852190]; LIN28A (IntAct) [PMID 34816099]; LINC01554 (BioGRID) [PMID 30809309]; LLGL1 (IntAct) [PMID 24366813]; LLGL2 (BioGRID) [PMID 24366813]; LMBR1L (BioGRID) [PMID 31073040]; LONP1 (BioGRID) [PMID 36269765]; LRPPRC (BioGRID) [PMID 35831314].
DNAJA1 interacts with LRRFIP1 (BioGRID) [PMID 35831314]; LRRK1 (BioGRID) [PMID 20697350]; LRRK2 (IntAct/BioGRID) [PMID 19826009, 24725412, 31046837]; LSM2 (BIND/IntAct/BioGRID/HPRD) [PMID 14667819, 15231747]; LTV1 (BioGRID) [PMID 35831314]; LUC7L2 (BioGRID) [PMID 35831314]; LUC7L3 (BioGRID) [PMID 35831314]; LZTS2 (BioGRID) [PMID 29395067]; MACROH2A1 (BioGRID) [PMID 35831314]; MAP1B (BioGRID) [PMID 35777956, 35831314]; MAP1LC3A (IntAct) [PMID 20562859]; MAP2K2 (IntAct/BioGRID) [PMID 31980649]; MAP2K3 (IntAct/BioGRID) [PMID 31980649]; MAP2K5 (IntAct/BioGRID) [PMID 31980649]; MAP3K1 (IntAct) [PMID 14743216]; MAP3K14 (IntAct) [PMID 14743216]; MAP3K3 (IntAct) [PMID 14743216]; MAP3K7 (IntAct) [PMID 14743216]; MAPK6 (IntAct/BioGRID) [PMID 26972000]; MAPK7 (IntAct/BioGRID) [PMID 31980649]; MAPT (IntAct/BioGRID) [PMID 22343013, 26269332, 33972400, 35063084]; MARCHF5 (BioGRID) [PMID 34747980]; MBD5 (BioGRID) [PMID 36180891]; MBD6 (BioGRID) [PMID 36180891]; MCM2 (BioGRID) [PMID 25963833].
DNAJA1 interacts with MED12 (BioGRID) [PMID 27684187]; MED19 (IntAct) [PMID 15175163]; MED29 (IntAct) [PMID 15175163]; METTL14 (IntAct/BioGRID) [PMID 29507755]; METTL23 (BioGRID) [PMID 23349634]; METTL3 (IntAct/BioGRID) [PMID 29507755, 35271311]; MIER1 (BioGRID) [PMID 35831314]; MIS12 (BioGRID) [PMID 36269765]; MKS1 (IntAct/BioGRID) [PMID 26638075]; MOB3C (BioGRID) [PMID 37536630]; MRPS23 (BioGRID) [PMID 35831314]; MRPS27 (BioGRID) [PMID 35831314]; MTCH2 (BioGRID) [PMID 32877691]; MTMR11 (IntAct/BioGRID) [PMID 27880917]; MYC (BioGRID) [PMID 29467282, 35013218, 36424410]; MYCN (BioGRID) [PMID 35013218]; MYH10 (BioGRID) [PMID 35831314]; MYH9 (BioGRID) [PMID 35831314]; MYLK2 (IntAct/BioGRID) [PMID 31980649]; NAPA (IntAct) [PMID 28877994]; NAPG (IntAct) [PMID 28877994]; NBEAL2 (IntAct) [PMID 29187380]; NCAPD2 (BioGRID) [PMID 35831314]; NCAPG (BioGRID) [PMID 35831314]; NCAPH (BioGRID) [PMID 35831314].
DNAJA1 interacts with NCBP2 (IntAct) [PMID 32960270]; NDUFA4 (BioGRID) [PMID 33957083]; NELFCD (IntAct/BioGRID/HPRD) [PMID 16169070]; NF2 (IntAct/BioGRID) [PMID 24366813]; NFATC2 (BioGRID) [PMID 27637333]; NFKB2 (IntAct/BioGRID) [PMID 14743216, 35831314]; NFX1 (BioGRID) [PMID 31059266]; NMRAL1 (BioGRID) [PMID 31796584]; NOD2 (IntAct/BioGRID) [PMID 30833792]; NOL11 (BioGRID) [PMID 35271311]; NOS2 (BioGRID) [PMID 23438482]; NPM1 (BioGRID) [PMID 23402259]; NT5C2 (BioGRID) [PMID 35831314]; NTRK1 (IntAct/BioGRID) [PMID 25921289, 35384245]; NTRK3 (IntAct/BioGRID) [PMID 35384245]; NUDC (IntAct/BioGRID) [PMID 25036637, 35271311]; NUDCD3 (BioGRID) [PMID 33957083]; NUDT3 (IntAct/BioGRID) [PMID 21900206]; OBSL1 (BioGRID) [PMID 24711643]; OFD1 (IntAct/BioGRID) [PMID 26638075]; OGDH (BioGRID) [PMID 35831314]; OGT (BioGRID) [PMID 32994395]; OSBPL11 (IntAct/BioGRID) [PMID 26186194, 28514442, 33961781]; OSBPL9 (IntAct/BioGRID) [PMID 26186194, 28514442, 33961781]; OSGEP (IntAct/BioGRID) [PMID 17353931].
DNAJA1 interacts with OTUB1 (IntAct/BioGRID) [PMID 26752685]; OTULINL (BioGRID) [PMID 31056421]; P2RY6 (IntAct/BioGRID) [PMID 30833792]; PACRG (BioGRID) [PMID 14532270]; PAK1 (IntAct/BioGRID) [PMID 31980649]; PAN2 (BioGRID) [PMID 23398456]; PANK4 (BioGRID) [PMID 33957083]; PAXIP1 (BioGRID) [PMID 22990118]; PCDH7 (BioGRID) [PMID 36762613]; PCK1 (BioGRID) [PMID 21726808]; PCSK9 (BioGRID) [PMID 23085658]; PDHA1 (IntAct/BioGRID) [PMID 29128334]; PDIA3 (BioGRID) [PMID 35831314]; PFKP (BioGRID) [PMID 35831314]; PGR (BioGRID) [PMID 11809754]; PHAX (BioGRID) [PMID 35831314]; PHB1 (BioGRID) [PMID 27025967]; PHGDH (IntAct) [PMID 28877994]; PIH1D1 (BioGRID) [PMID 28515276]; PLD2 (BioGRID) [PMID 26186194]; PLEKHA4 (BioGRID) [PMID 31091453]; PLEKHA7 (IntAct) [PMID 28877994]; PPA2 (BioGRID) [PMID 33957083]; PPARG (BioGRID) [PMID 30699358]; PPEF1 (IntAct/BioGRID) [PMID 28330616].
DNAJA1 interacts with PPM1G (BioGRID) [PMID 35831314]; PPP1CC (BioGRID) [PMID 30344098]; PPP1R12A (BioGRID) [PMID 35831314]; PPP2R2C (IntAct/BioGRID) [PMID 28330616]; PPP4R2 (BioGRID) [PMID 26344197]; PPP4R3A (BioGRID) [PMID 35831314]; PPP6R3 (BioGRID) [PMID 35831314]; PPT1 (BioGRID) [PMID 26217791]; PRKAB2 (IntAct) [PMID 24625528]; PRKACG (IntAct/BioGRID) [PMID 32707033]; PRKCE (IntAct/BioGRID) [PMID 31980649]; PRKCG (IntAct/BioGRID) [PMID 31980649]; PRKCI (IntAct/BioGRID) [PMID 31980649]; PRKCSH (BioGRID) [PMID 26344197]; PRKCZ (IntAct/BioGRID) [PMID 31980649]; PRKN (IntAct/BioGRID/HPRD) [PMID 12150907, 14532270, 24244333, 32814053, 32929329, 35256949 and 2 more]; PRMT5 (BioGRID) [PMID 35831314]; PRPF8 (BioGRID) [PMID 28515276]; PSAP (BioGRID) [PMID 22939629]; PSEN1 (IntAct/BioGRID) [PMID 25959826]; PSMA3 (BioGRID) [PMID 22079093, 30009671]; PSMC2 (BioGRID) [PMID 26344197]; PSMC5 (BioGRID) [PMID 26344197]; PSMC6 (BioGRID) [PMID 26344197]; PSMD10 (BioGRID) [PMID 35831314].
DNAJA1 interacts with PSMD11 (BioGRID) [PMID 26344197]; PSMD13 (BioGRID) [PMID 33957083]; PSMD14 (BioGRID) [PMID 35530310]; PTEN (BioGRID) [PMID 26561776, 31685992]; PTK6 (IntAct/BioGRID) [PMID 31980649]; PTP4A3 (IntAct) [PMID 17353931]; PTTG1 (BioGRID/HPRD) [PMID 9915854]; QARS1 (BioGRID) [PMID 22863883]; RAF1 (IntAct/BioGRID) [PMID 25852190]; RANBP3 (BioGRID) [PMID 33957083]; RARA (BioGRID) [PMID 23402259]; RARS1 (BioGRID) [PMID 22863883]; RBBP4 (BioGRID) [PMID 35831314]; RBBP7 (BioGRID) [PMID 35831314]; RBM25 (BioGRID) [PMID 35831314]; RBM39 (BioGRID) [PMID 28302793]; RBX1 (BioGRID) [PMID 30349055]; RC3H1 (BioGRID) [PMID 30209976]; RC3H2 (BioGRID) [PMID 30209976]; RCHY1 (BioGRID) [PMID 34091597]; RCOR1 (BioGRID) [PMID 35831314]; RECQL4 (BioGRID) [PMID 29229926, 34921745]; RELA (IntAct) [PMID 14743216]; RHOA (IntAct/BioGRID) [PMID 31980649]; RIN3 (IntAct/BioGRID) [PMID 32552912].
DNAJA1 interacts with RIOK1 (BioGRID) [PMID 21081503]; RIPK1 (IntAct) [PMID 14743216]; RIPK3 (IntAct) [PMID 14743216]; RIPK4 (IntAct/BioGRID) [PMID 26972000]; RMC1 (IntAct/BioGRID) [PMID 33144569]; RNASEH2A (BioGRID) [PMID 35271311]; RNF113A (BioGRID) [PMID 35819319]; RNF123 (BioGRID) [PMID 29676528]; RNF207 (BioGRID) [PMID 25281747]; RNF31 (BioGRID) [PMID 27545878]; RNF43 (BioGRID) [PMID 35676246]; RO60 (BioGRID) [PMID 35831314]; ROR2 (IntAct/BioGRID) [PMID 35384245]; RPGR (IntAct/BioGRID) [PMID 26638075]; RPLP0 (BioGRID) [PMID 22863883]; RPN1 (IntAct) [PMID 28877994]; RPRD1B (IntAct) [PMID 28877994]; RPS19 (BioGRID) [PMID 35831314]; RPS3A (BioGRID) [PMID 35831314]; RPS6KB2 (BioGRID) [PMID 25324306]; RPSA (IntAct) [PMID 28877994]; RRBP1 (IntAct) [PMID 28877994]; RRP1B (IntAct) [PMID 20926688]; RSPRY1 (IntAct) [PMID 28877994]; RUFY1 (BioGRID) [PMID 36282215].
DNAJA1 interacts with RUVBL1 (BioGRID) [PMID 35831314]; RUVBL2 (BioGRID) [PMID 35831314]; SAFB (IntAct/BioGRID) [PMID 28877994, 35831314]; SAMD4B (BioGRID) [PMID 29395067]; SAP18 (IntAct) [PMID 17353931]; SART3 (BioGRID) [PMID 35271311]; SDC4 (IntAct) [PMID 28877994]; SEC13 (IntAct) [PMID 28877994]; SEC23A (IntAct) [PMID 28877994]; SEC23B (IntAct) [PMID 28877994]; SEC24C (IntAct) [PMID 28877994]; SEH1L (IntAct) [PMID 28877994]; SELENOF (BioGRID) [PMID 35271311]; SEMA7A (IntAct) [PMID 28877994]; SEPHS1 (IntAct) [PMID 28877994]; SEPTIN2 (IntAct) [PMID 28877994]; SEPTIN7 (IntAct) [PMID 28877994]; SERPINH1 (IntAct) [PMID 28877994]; SET (IntAct) [PMID 28877994]; SETD1A (IntAct/BioGRID) [PMID 28877994, 29474905]; SF1 (IntAct) [PMID 28877994]; SFPQ (IntAct) [PMID 28877994]; SFXN1 (IntAct/BioGRID) [PMID 29568061]; SGF29 (IntAct) [PMID 28877994]; SGTA (IntAct) [PMID 28877994].
DNAJA1 interacts with SH3GL1 (IntAct) [PMID 28877994]; SH3KBP1 (IntAct) [PMID 28877994]; SHC1 (BioGRID) [PMID 19380743]; SHKBP1 (IntAct) [PMID 28877994]; SIPA1L3 (IntAct) [PMID 28877994]; SIRT7 (BioGRID) [PMID 22586326]; SLBP (IntAct) [PMID 28877994]; SLC16A11 (IntAct) [PMID 28666119]; SLFN11 (BioGRID) [PMID 33536335]; SMARCC1 (BioGRID) [PMID 35831314]; SMC2 (BioGRID) [PMID 35831314]; SMG6 (BioGRID) [PMID 29395067]; SMN1 (IntAct) [PMID 28877994]; SMN2 (IntAct) [PMID 28877994]; SMTN (IntAct) [PMID 28877994]; SMURF1 (BioGRID) [PMID 34662580]; SNAI1 (BioGRID) [PMID 29331416]; SNRNP70 (IntAct/BioGRID) [PMID 28877994, 29802200, 35831314]; SNRPD2 (BioGRID) [PMID 35831314]; SNW1 (IntAct/BioGRID) [PMID 20467437, 28877994]; SNX9 (IntAct) [PMID 28877994]; SOCS1 (IntAct/BioGRID) [PMID 31980649]; SORBS1 (IntAct) [PMID 28877994]; SORBS2 (IntAct) [PMID 28877994]; SOX2 (IntAct/BioGRID) [PMID 23667531, 34732716].
DNAJA1 interacts with SPAG9 (BioGRID) [PMID 35831314]; SPDYE4 (IntAct) [PMID 35016035]; SPINT1 (IntAct) [PMID 28877994]; SPRTN (BioGRID) [PMID 33567341]; SPTAN1 (IntAct/BioGRID) [PMID 22939629, 28877994]; SPTBN1 (IntAct) [PMID 28877994]; SQSTM1 (IntAct) [PMID 28877994]; SRC (IntAct) [PMID 28877994]; SRRM1 (BioGRID) [PMID 16159877]; SRRM2 (IntAct/BioGRID) [PMID 16159877, 28877994]; SRRT (IntAct) [PMID 28877994]; SSR1 (IntAct) [PMID 28877994]; ST13 (BioGRID) [PMID 33957083]; STAU1 (BioGRID) [PMID 30948266, 36232890]; STIL (IntAct/BioGRID) [PMID 26638075]; STIP1 (BioGRID) [PMID 33239621, 33957083]; STK4 (IntAct) [PMID 23386615]; STK40 (BioGRID) [PMID 28089446]; STOML2 (IntAct) [PMID 28877994]; STON2 (IntAct) [PMID 28877994]; STRAP (BioGRID) [PMID 35831314]; STUB1 (BioGRID/HPRD) [PMID 12150907, 33957083]; SUGT1 (BioGRID) [PMID 33957083]; SUMO2 (BioGRID) [PMID 32786267]; SUZ12 (BioGRID) [PMID 24457600].
DNAJA1 interacts with TAB1 (IntAct) [PMID 14743216]; TAB2 (IntAct) [PMID 14743216]; TAF1 (BIND) [PMID 12808131]; TBK1 (BioGRID) [PMID 29395067]; TES (BioGRID) [PMID 28378594]; TGFB1 (BioGRID) [PMID 27684187]; THADA (BioGRID) [PMID 33957083]; THRAP3 (BioGRID) [PMID 35831314]; TIPARP (BioGRID) [PMID 35439318]; TLE2 (BioGRID) [PMID 37689310]; TM4SF1 (IntAct/BioGRID/HPRD) [PMID 16169070]; TMEM106B (BioGRID) [PMID 33545068]; TMEM41B (BioGRID) [PMID 30352685]; TMPO (BioGRID) [PMID 28902428]; TNF (BioGRID) [PMID 27545878]; TNFRSF14 (IntAct) [PMID 17353931]; TNFRSF1A (IntAct) [PMID 14743216]; TNFRSF1B (IntAct) [PMID 14743216]; TNIP2 (BioGRID) [PMID 27609421]; TNPO1 (BioGRID) [PMID 35831314]; TNPO2 (BioGRID) [PMID 35831314]; TOP3B (BioGRID) [PMID 29395067]; TP53 (IntAct/BioGRID) [PMID 23443559, 25144556, 27775703, 35140242]; TPP1 (BioGRID) [PMID 22939629]; TPT1 (BioGRID) [PMID 28846114].
DNAJA1 interacts with TRA2B (BioGRID) [PMID 22939629]; TRADD (IntAct) [PMID 14743216]; TRAF1 (IntAct) [PMID 14743216]; TRAF2 (IntAct) [PMID 14743216]; TRAF6 (IntAct) [PMID 14743216]; TRIM25 (BioGRID) [PMID 29117863]; TRIM28 (BioGRID) [PMID 29955894]; TRIM56 (BioGRID) [PMID 29395067]; TRIM67 (BioGRID) [PMID 36215168]; TSR1 (BioGRID) [PMID 35831314]; TUBA1A (IntAct/BioGRID) [PMID 27291054, 29568061, 35271311]; TUBA1B (BioGRID) [PMID 35271311, 35831314]; TUBA1C (IntAct/BioGRID) [PMID 26496610]; TUBA4A (BioGRID) [PMID 35831314]; TUBB (IntAct/BioGRID) [PMID 20360068, 35271311]; TUBB2B (BioGRID) [PMID 35271311]; TUBB3 (IntAct) [PMID 27291054]; TUBB4B (IntAct/BioGRID) [PMID 20360068, 35271311, 35831314]; TXN (HPRD) [PMID 16458196]; TYRO3 (IntAct/BioGRID) [PMID 35384245]; U2AF2 (BioGRID) [PMID 35831314]; UBASH3B (BioGRID) [PMID 19380743]; UBC (BioGRID) [PMID 16196087]; UBE2A (BioGRID) [PMID 28031328]; UBE2M (BioGRID) [PMID 28581483].
DNAJA1 interacts with UBE2O (BioGRID) [PMID 36273042]; UBQLN2 (BioGRID) [PMID 30442662, 33277362]; UFL1 (BioGRID) [PMID 32807901]; UQCRC1 (IntAct/BioGRID) [PMID 17353931]; UQCRQ (BioGRID) [PMID 26186194, 26344197]; USO1 (BioGRID) [PMID 26344197]; USP11 (BioGRID) [PMID 33567341]; USP14 (BioGRID) [PMID 30425250]; USP15 (BioGRID) [PMID 35831314]; VARS1 (BioGRID) [PMID 35831314]; VAV1 (IntAct/BioGRID) [PMID 31980649]; VCP (BioGRID) [PMID 35562734, 35831314]; VHL (BioGRID) [PMID 21942715]; VIRMA (BioGRID) [PMID 29507755]; WASHC4 (BioGRID) [PMID 35831314]; WDR76 (BioGRID) [PMID 27248496, 31353912]; WRAP73 (BioGRID) [PMID 33961781]; WWP2 (BioGRID) [PMID 25071155, 31048545]; XRCC3 (IntAct/BioGRID) [PMID 26496610]; XRCC4 (BioGRID) [PMID 35831314]; YWHAE (BioGRID) [PMID 20462248]; ZBTB2 (BioGRID) [PMID 33301849]; ZBTB38 (BioGRID) [PMID 29490077]; ZFP36 (BioGRID) [PMID 29395067]; ZNF598 (BioGRID) [PMID 28685749].
DNAJA1 interacts with ZNG1C (BioGRID) [PMID 33961781]; ZRANB1 (BioGRID) [PMID 35944360]; ZUP1 (BioGRID) [PMID 29563501].